Organism: Homo sapiens
Source: ChEA3 tissue library, muscle
Content: genes co-expressed with the factor in samples of this tissue

Co-expressed genes (299):
IGF2BP1, IGF2BP3, LIMD2, HS3ST3B1, UNC5C, FSCN1, SULT4A1, ARID3A, RNASEH1P1, INPP5F, MDK, ST6GALNAC3, YWHAZ, RP11-350D17.3, MEX3A, MDFI, SINHCAF, CELSR3, FGFR2, IGF2BP2, EFNB2, PARD6G, SYT10, SUCO, PLEKHA8,
AC243790.1, ITM2C, CSRP2, HIC2, DSC2, CPXM1, B4GALNT4, TTLL4, GLI3, APBA2, PABPC4L, ADAMTS20, AC012512.1, MARCKSL1, COL26A1, EFNA2, GALE, NOL4L, SMARCC1, SPINDOC, LIN28B, SORD, SACK1H, DSG2, NID2,
CRB2, NIPSNAP1, HUNK, NME4, DCAF7, ELOVL6, VANGL2, PAFAH1B3, GALNT8, SPTBN2, LINGO1, PTPRD, SMARCA4, HSP90B1, E2F5, HDAC2, ADNP2, NUDT10, SGPL1, RSPO4, FAM171A1, NSUN7, KDM1A, MACROH2A2, NEK3,
ARL5B, PLEKHG4B, FIGNL2, BAMBI, ATP7B, LRFN5, PDIA6, PCDHB2, PTBP1, TYMS, ELAVL1, IGLON5, NT5DC2, ENTREP2, DNMT3B, CDH24, KHDRBS1, PAICS, ZNF697, NECTIN2, N4BP2, SAE1, TRIM71, MYRF, LPAR2,
PCDH7, GPR20, KIRREL1, GGT1, FBXL19, SRC, SMARCD1, RSPO2, STK26, EFNA5, TMEM97, KDM5B, GXYLT1, CTAGE3P, SLC36A4, NRP2, COL18A1, PRAC2, PCDHA11, NXPH2, HMGA1, RAC3, TMEM88, JPT2, MAGED4B,
DPY19L3, HNRNPA0, CAD, TDRP, C18orf54, VSIG10L, GPR19, CMTM3, NETO1, NRAS, ZNF618, FREM1, ZCCHC3, ADGRL2, CRISPLD1, PCDH17, SMO, GUCA1A, FKBP10, ETV1, AKIRIN1, SEPHS1, CCNJ, DLGAP3, SSBP3,
RCC2, STARD3NL, CBL, CAPRIN1, LRRC41, FBN3, TTYH3, PCDHA3, HAND1, CALR, ELFN1, ARSI, TRIM28, KPNB1, ODF2, QPRT, SCRN1, FERMT1, CBX2, CRACD, UNC5D, RP11-3L10.3, BUB1, SERPINH1, SALL2,
RPP25, ZNF702P, MSH6, CHD4, ROBO1, AP2B1, EVX1, LEF1, ASXL3, NINL, SND1, SPIN4, NYNRIN, GRIP1, LRRC3, WASF1, ZNF711, CCNJL, MGAT3, ZNF286A, CTBP2, SLC16A9, TUBB, AGPAT4, SEZ6L2,
XRCC5, FAT3, TRIM27, HNRNPK, TMEFF1, ARHGAP42, XPO5, GPRIN2, MEIS3P2, KCTD15, NETO2, FLT1, SEZ6L, HNRNPA3, LRRC1, YWHAQ, HSP90AB1, HMGN1, LLGL1, COLGALT1, CAND1, PITPNB, TRIM24, SALL4, DUSP12,
IGDCC3, GTSE1, PHC1, RBMS1, RNASEH1P2, CENPVL1, RP11-141O19.1, TCF3, TDG, NASP, EFNA4, NUDT11, ROBO2, CTPS2, ILF3, SLC19A1, FSD1, BUB1B, KCNMB4, HOXD12, GOLM1, HNRNPA1, DHX15, SALL1, POLD1,
CASK, STX3, CSTF3, SEPTIN6, RP11-78F17.3, CDCA4, CEMIP2, KIF5C, SPRY4, CDCA7L, LRRC4C, FRMD4B, HACD3, KIAA0753, PPIA, ANP32A, PHF21B, ARF3, CNPY3, CBX5, CNIH2, TLNRD1, FAM169A, SRSF3, NLGN4X,
POTEF, PBX2, FGFR3, RP11-393M18.5, CTSV, KHSRP, PRAC1, CHST2, SERP1, MCRIP2P1, ELOVL2, HNRNPD, GPR158, MATN3, POGK, CTTNBP2, EVX2, ZC4H2, C2CD4C, NONO, ZNF726, PTTG1, ANP32B, TCERG1

Transcription factor: HMGA2 (high mobility group AT-hook 2)
